Organism: Homo sapiens
Source: Enrichr library lncHUB lncRNA Co-Expression
Set type: genes whose expression correlates most with the named gene across public RNA-seq samples
Resource: https://amp.pharm.mssm.edu/lnchub/

Genes (100):
RAG2, VPS26C, RAG1, TRMT1L, SKIC3, EDEM1, BHMT2, ZNF658, LEPROT, TXNIP, KLF11, EIF4EBP2, NEK9, HELQ, RFTN1, CDNF, PLIN1, PALM2AKAP2, RHBDD1, AQP7, PIGV, JAK1, TRIM4, ITK, TRIM6-TRIM34,
RCSD1, SLC25A30, PKD2, BCL2, FZD4, ZBTB14, LRCH1, MS4A1, CDC14C, NUGGC, TMEM131L, HIBADH, TGOLN2, STAT5B, HLF, EHHADH, FMO4, CRIM1, KCTD18, SNRK, GIMAP6, ADPRH, CCDC158, CYB5A, ESYT1,
NR3C1, GCSAM, GPD1, BLOC1S5, XPC, SIT1, RETSAT, FAM8A1, CNOT6L, ECHDC3, GHR, ADIPOQ, ACAA2, ADH1B, IL16, BIVM-ERCC5, ACACB, FBXL5, PAX5, ETS1, SWAP70, KATNAL1, KLLN, QNG1, ANO6,
BLK, SIK2, ECM2, SNX29, NMT2, ACADM, DMGDH, TNS1, ACSL1, H6PD, GPAM, PEX19, ATXN1L, SEPSECS, FAM114A2, MAT2B, RBL2, TRARG1, CD300LG, HBP1, RBM43, CRYZ, CIDEC, PECR, PCYOX1

Gene set: LINC01058
